GO term: negative regulation of transforming growth factor beta3 production
Species: Homo sapiens
Database: Gene Ontology annotations
Description: Any process that stops, prevents, or reduces the frequency, rate, or extent of production of transforming growth factor-beta3.
Identifier: GO:0032913
Synonyms: down regulation of transforming growth factor-beta3 production; down-regulation of transforming growth factor-beta3 production; downregulation of transforming growth factor-beta3 production; negative regulation of TGF-B3 production; negative regulation of TGFB3 production; negative regulation of transforming growth factor-beta3 production
Parent terms: is a regulation of transforming growth factor beta3 production; is a negative regulation of transforming growth factor beta production
Regulates: negatively regulates transforming growth factor beta3 production
Aspect: biological process
Evidence codes: IMP mutant phenotype

Genes annotated directly (1):
- CD24 (CD24 molecule): involved in, IMP PMID:16930538
